hsa-miR-6516-3p
Homo sapiens, DIANA-TarBase v9

Targets supported by PAR-CLIP (260):
ABHD14B, ABHD17B, ACLY, AEBP2, AHCY, AKIRIN1, ANKRD13A, ANP32E, AP1G1, AP3S2, APMAP, APPBP2, ARAP2, ARHGEF17, ARPC2, ARRDC3, ASIC3, ATG3, ATG9A, ATL3, ATP7B, B2M, BAZ1A, BCOR, BOD1L1,
BRK1, BRWD3, BTBD7, BTF3L4, C2orf69, C6orf120, C6orf89, CABLES1, CAPNS1, CAT, CBX3, CCND2, CCNG2, CD164, CD74, CELF1, CENPN, CIC, CIP2A, CITED2, CLIP4, CNOT4, CNTLN, COL19A1, COX6B1,
CPEB4, CSNK1D, CSNK1G1, CTBP1, DDIT4, DYNLL2, EEF1A1, EIF2AK1, EIF3M, EIF4G3, ENSG00000251357, EOGT, EPB41, EPC2, ERBIN, FAM120A, FAM241A, FBH1, FBXO11, FBXO45, FEM1B, FERMT2, FLVCR1, FMR1, FOXP2,
FSTL5, GAL3ST1, GIGYF2, GLP1R, GLYR1, HECTD1, HIPK1, HMGB2, HMGXB4, HNRNPA2B1, HNRNPU, IGF2BP3, ING5, IP6K1, IPO7, IPO8, IRF2BP2, ITGB8, KCNJ2, KIAA1958, KIF5B, KIN, KMT2E, LAMP2, LARP1,
LRCH1, LSM14A, LURAP1L, LYSMD3, MAP3K2, MAP9, MAPK14, MBNL1, MED28, MICALL2, MINDY2, MOSMO, MOSPD2, MR1, MRPL35, MRPL57, MT-CO1, MTHFD1L, MTHFS, MVK, N4BP2, NAA30, NAB1, NCOA3, NDUFA12,
NFKBIE, NID1, NIPBL, NME1, NR1D2, NR3C1, NR5A2, NREP, NSD1, NSD3, ORAI2, PAICS, PATL1, PATZ1, PBRM1, PCBP2, PCDH10, PCMT1, PGBD4, PGM2, PHF12, PICALM, PIK3CD, PLAG1, PLEKHB2,
PMAIP1, POP5, PPM1A, PPP1CC, PPP2R5D, PRCC, PRDM4, PRKAR1A, PTPN1, PYROXD1, RAB2A, RAB9B, RAD21, RAD23B, RANGAP1, RBFA, RBM27, RFK, RGS16, RNMT, RPP14, RPP40, RPRD2, RREB1, RRM2B,
RUFY2, SAMD9L, SAT2, SELENOI, SELENOT, SEMA4A, SETX, SF3A1, SFT2D2, SIX3, SKP2, SLAMF1, SLC16A1, SLC30A6, SLC38A1, SLFN13, SLMAP, SMAP1, SMARCA5, SMIM13, SNX18, SNX4, SP1, SPAG9, SPOP,
SPTY2D1, SS18, STAU1, STK38L, STRN3, TANK, TAOK1, TBC1D24, TDP2, TESK1, TFAP4, TFG, TICRR, TIMM17A, TMEM107, TMEM170A, TMEM62, TMTC3, TNIK, TNPO2, TNRC6A, TP63, TSPYL4, U2SURP, UBE2D3,
UBE3C, UBN2, UCHL1, USP28, USP42, USP45, USP54, USP7, VAPB, VGLL4, VPS13B, VPS39, WNK1, XPO1, YTHDF3, YWHAE, ZBTB33, ZKSCAN1, ZMIZ2, ZNF106, ZNF136, ZNF254, ZNF281, ZNF512B, ZNF514,
ZNF585A, ZNF652, ZNF655, ZNF7, ZNF700, ZNF714, ZNF791, ZNF799, ZNF800, ZYG11B
